Organism: Schizosaccharomyces pombe
Source: Gene Ontology annotations
Aspect: biological process
Evidence codes: IDA direct assay; IEA electronic annotation; IGI genetic interaction; IMP mutant phenotype

Genes annotated directly (7):
- pyp2 (protein tyrosine phosphatase Pyp2): involved in, IDA PMID:7657164; IMP PMID:7657164; IMP PMID:8649397; IEA
- ptc3 (protein phosphatase PP2C catalytic subunit Ptc3): involved in, IMP PMID:10398679
- ptc1 (serine/threonine protein phosphatase PP2C catalytic subunit Ptc1): involved in, IMP PMID:10398679
- ptc4 (mitochondrial serine/threonine protein phosphatase PP2C catalytic subunit Ptc4): involved in, IMP PMID:22139357
- cpc2 (40S ribosomal protein RACK1): involved in, IMP PMID:19625445
- rnc1 (RNA-binding protein Rnc1): involved in, IDA (happens during cellular response to stress) PMID:31911490
- pyp1 (protein tyrosine phosphatase Pyp1): involved in, IMP PMID:10398679; IGI with wis4 PMID:16087744; IEA

GO term: negative regulation of p38MAPK cascade
Any process that stops, prevents or reduces the frequency, rate or extent of p38MAPK cascade.
Identifier: GO:1903753
Synonyms: down regulation of p38 cascade; down regulation of p38 MAPK cascade; down regulation of p38MAPK cascade; down-regulation of p38 cascade; down-regulation of p38 MAPK cascade; down-regulation of p38MAPK cascade
Parent terms: is a negative regulation of MAPK cascade; is a regulation of p38MAPK cascade
Regulates: negatively regulates p38MAPK cascade
